HOXA4 (homeobox A4)
Homo sapiens, ChEA3 tissue library, hematopoietic

Content: genes co-expressed with the factor in samples of this tissue

Co-expressed genes (300):
RPL23AP72, EBAG9P1, RP11-778D9.9, MED6P1, RPS3AP39, HIGD1AP3, HNRNPA1P9, ZNF175, RPL21P10, HIGD1AP5, RP11-87N3.6, RP11-407N8.4, BBS2, TRAV37, RP11-157E21.2, RP5-866L20.2, KRT18P19, KCND1, ADAMTS8, CCSER1, KRT18P39, ZBTB22, KRT18P33, FAM182B, PRSS29P,
KRT18P58, RPL31P15, RP11-267M23.7, KRT18P63, RP11-641C17.2, GNA14, ATP5F1AP1, CTD-2347I17.1, KRTAP21-4P, RP11-432B6.1, BPIFA3, ITPKA, HIGD1AP16, HOXA5, RPL30P15, RP11-521C10.1, PCED1A, SPIN2A, CATSPER1, HOXA6, HOXA10, KCTD9P4, OR6C5P, HOXA9, SLC25A29,
RP11-136B18.1, EGR2, RP11-449J3.3, GOLGA2P2Y, MTMR4, FLII, SEPTIN14P12, ATP5F1AP7, DHX16, RPS3AP30, ADPRH, BRD9, VIM, RP5-945F2.1, DNTTIP1, LGI4, DACT1, NPM1P36, MTND6P17, MAP1LC3A, CT45A3, RPL17P40, CAMTA2, RP11-123C5.5, S1PR3,
GTF3AP1, RPL34P3, KIT, HOXB3, CLPSL2, CARD9, VN1R35P, RP11-386I14.3, RP11-326L17.1, CH17-258A22.4, KIFBP, OR52H2P, RP11-958N24.2, TEX12, KCNQ1, TMPRSS11GP, RP11-211N8.6, UBA1, H1-12P, HOXA11, BLMH, RP11-548K12.12, GJB7, CDRT4, AC055876.1,
NKX2-3, PDCD1LG2, CEP162, CHEK2P3, TULP2, LINGO2, ANKIB1, MFSD1, ABCB4, VMP1, TMEM38B, COX4I1P1, ING4, AC144838.3, RUNX1, DNAJB1P1, FTH1P4, PPIEL, HNRNPA1P50, SEMA3C, RPL7AP31, STAC3, RP11-216L13.17, ELP5, CT45A5,
NAMPT, ZNF140, KIF22, PSMD2, UBE2G2, VPS13A, RNF26, OSBPL5, HOMER3, SLC6A6P1, PSPC1P1, UAP1L1, RNF220, SYK, AP002884.2, PBX3, ARL5AP4, PSPC1P2, GOLGA6L5P, CCNHP1, TMEM204, CD4, RP11-1212A22.1, RP1-20I3.3, GOLGA8N,
SUGP2, MTRR, TBC1D9B, NCR2, SLF2, ZNF271P, LRATD2, SLC38A10, BAHCC1, RP11-15B17.2, ST6GAL2, ZSWIM8, DOCK10, OR1L8, NDUFB4P5, GPR27, DENND5B, COL4A5, UBE2V1P8, HDAC10, AC097523.1, SLC25A11, KRT18P44, MYO15B, FLT3,
RPL7P21, AKT2, FOSB, MPDZ, KANSL2, AHNAK, UBE2L2, SSH3, IRF3, SGPL1, OGT, SPNS2, FAM86B2, LRRC37A4P, ELF4, AMMECR1L, CLEC11A, PACSIN2, ETS2, ARTN, INPPL1, YJU2, GSG1L, TP53INP2, NHSL2,
ERMP1, LPL, RP11-265B8.5, ZFTRAF1, ARL5AP2, PRICKLE4, CAPN1, CCL1, NOXRED1, SRSF11, RP13-122B23.9, TNNC2, MYADM, CASC3, JUN, ARSG, COPG2, FRMD6, MBOAT7, SNX27, KBTBD4, TPM3P7, COG3, CFD, ZDHHC20P4,
AIFM3, TRIM45, KCNAB2, KLF6, DCUN1D1, KRT18P62, ANXA1, DOCK1, WFDC2, LRCH4, LENG8, IRX5, GAPT, MAP1LC3BP1, CHPF2, MAN2B1, RPS3P6, CBX3P9, TAF2, SLC18A2, ARHGAP4, TRBV8-2, AC068533.7, MCL1, TSPAN32,
OR14A2, HOXA7, EFL1, VSIR, SLC75A1, RP11-578F21.10, ARHGAP33, PKD1P1, MYCBP2, AKT1, ZDHHC16, FPGS, ZNF219, FGF10, ERICH6B, TBC1D14, FOXD4, MLLT6, COL9A2, PRDM12, NPEPL1, KDM2A, PHF1, ZNF652, DPP7,
PHTF1, APOC4-APOC2, CNNM3, AC123900.2, SLC6A6, CLIP2, CPXM1, ZDHHC7, AC002486.2, PLXNB2, RP1-182O16.2, UBE2H, ACADVL, TMEM102, HOXB1, RP11-667K14.8, CTSV, PPP1R15A, IFNA14, OCLM, TUBA1A, RP3-431A14.4, HS2ST1, THSD1, PARVG
